Organism: Homo sapiens
Source: CellMarker 2.0
Tissue: Lung
Condition: Non-small Cell Lung Cancer

Marker genes (1):
- CXCR5 (C-X-C motif chemokine receptor 5): experiment (PMID 33123174)

Cell type: Stem-like CD8+ T cell, Lung, Non-small Cell Lung Cancer
Papers: Helpless Priming Sends CD8+ T Cells on the Road to Exhaustion. Frontiers in immunology 2020 (PMID 33123174)
